IKZF1 (IKAROS family zinc finger 1)
Homo sapiens, ChEA3 tissue library, heart

Content: genes co-expressed with the factor in samples of this tissue

Co-expressed genes (300):
GLI1, ADGRE3, ST13P13, LAMTOR5P1, HNRNPA3P4, RP11-1109M24.7, NBPF2P, CD300A, RP3-369A17.6, RP11-231P20.2, OOSP1, RAB27A, HPSE, NFAM1, PRICKLE3, C9orf40, ALOX15, ADGRE1, TIFA, PFKFB4, CCSAP, ZNF514, PTENP1, CORO1A, SPATA18,
PTPN18, TOP3A, IL16, ZFYVE27, RTN3, SENP6, SUOX, SIGLEC10, RSL24D1, LYN, CLC, MACO1, CNOT8, SAMD9L, UBA7, CDS2, PROCR, GLRX5, USP15, DTX3L, UBQLN4, TLCD4, GTF2A1, FGD5, PIK3AP1,
DCUN1D1, MIDN, GLIPR2, MCMBP, DDX39A, RAB3GAP2, MGAM, ZNF217, SPOPL, TRA2A, ARHGDIB, KDM7A, TFDP1, TACC3, TSC1, NHLH2, TMEM87B, SORL1, UBE2N, MAP3K1, RNF10, SLCO3A1, KLF2, SP2, FAU,
ENTPD4, TSC2, ZNF136, ULK1, PPIP5K2, NUMB, PHF20L1, FCGRT, SLC25A37, FTH1P10, ARAP1, CLTA, ERBIN, NCOA3, SIRPA, SEC62, TMC5, SFT2D2, SMCHD1, CELF2, STK38L, NOP56, KIDINS220, PPM1A, PNRC1,
NIN, HNRNPUL2-BSCL2, PHIP, B2M, IGF2BP1, CADM1, ARHGEF40, CLCN3, MLF2, MAST2, LYZ, SELL, DCP2, HERPUD1, MED13L, USP47, GNA13, DLEC1, FLII, IFIT1, MTCO2P12, TBC1D14, ADGRE5, CCDC93, ZZZ3,
RPL7A, CERK, AKNA, USP28, KMT2C, EP300, FTH1P2, CDC5L, MACROH2A1, ADD1, CDC42SE2, EHMT1, CNN2, SNHG32, BICC1, TMEM123, RABGGTB, FLNB, SRGN, GOLGA4, SCAND3, CXXC4, RPL21, ADAMTSL3, TAGLN2,
H3-3B, RP11-746P2.6, WFDC9, RP11-234B24.5, GPR143YP, OR10S1, ACSL1, RP11-247I13.6, LUZP4P1, RP11-561N12.8, H2AZP6, CCNL1, RP11-69M1.1, RP11-601H16.1, HINT3, RPS24P14, WFDC10A, CYCSP11, RP11-758G22.2, AC018865.11, SLC9A3P2, RP1-125I3.4, CT45A10, APOBEC3AP1, HIGD1AP9,
HNRNPDLP2, RP11-98D18.7, RP11-489M13.3, AC016991.1, RP11-746P2.5, PDCL2P1, PAIP2, KRT16P5, OR5P1P, RP1-81D8.5, BNIP3P38, RP11-382N13.4, RP5-1046G13.2, IFNA11P, PCNPP4, AC090960.1, TMSB4XP3, RPS17P11, RP11-58O3.1, RP11-328P23.2, UBE2Q2P9, SPINK14, RP11-277J24.1, CTD-2537L20.1, MTND1P34,
KB-226F1.5, RP11-51E20.1, RP11-1059L18.1, COX6CP15, NDUFB11P1, AC092646.1, RP11-52M17.1, KRT8P27, RP11-753E22.3, OR6D1P, PRR13P3, RP11-108M11.3, RP11-351E7.2, RP11-88L20.1, RP11-588L15.1, MTND6P25, PGLYRP3, RP11-475D10.5, CALM1P2, OR1AA1P, RP11-56H16.1, YPEL5P2, RP11-395I6.1, OR5P4P, RP11-478L17.1,
RPS3AP3, AC093166.4, CRISP1, RP11-293G6__B.8, RP11-178D12.2, CTB-23I7.1, RP3-382I10.2, MTCYBP28, MTND4P34, RP11-46H11.2, RP11-302K17.4, GAPDHP54, RP11-895M11.2, RP11-62C3.8, CH507-236L23.5, RP4-799G3.2, AC105443.2, SFR1P2, SIGLEC30P, RP11-689E3.2, CTBP2P2, RP11-500M10.1, COX20P2, RP11-1079K10.1, RPP40P2,
TRBJ2-7, RP11-306K13.1, AC000362.1, CTD-2335O3.2, OR8G5, AC100821.1, RP11-138C24.2, HSPA8P17, TRBV29OR9-2, RP13-13A3.1, PIGUP1, RP3-340H11.2, MICOS10P4, RP11-303G3.9, RP11-9M16.3, RP11-811I15.1, RP5-967N21.2, AL591704.7, OR5P3, OR56A4, RP11-136I13.2, MTCO1P54, CTB-179I1.3, RPS3AP35, RP11-467I20.4,
UGT1A3, SNRPCP10, AC103563.2, HSPD1P14, RP11-313I2.13, DCAF13P2, RP3-422G23.4, TCEA1P1, MIX23P5, RP11-169I9.2, CTA-326K9.1, CYCSP2, GTSF1L, AC114755.5, RP11-39H3.1, CTB-113I20.1, RP11-87N24.1, RP11-169D4.4, OR8G3, PRPS1P1, RP11-456A14.1, AC023449.2, RP11-697G4.4, MTCO3P24, HLA-DPA2
